# BL131 (MSH6)

Organism: Homo sapiens
Source: Harmonizome dataset NURSA Protein Complexes
Set type: protein complex
Association: protein-protein complex associations by identification of protein in complex recovered using IP-MS
Measurement: protein complex by immuno-precipitation followed by mass spectrometry

Genes (266):
TFPT, COIL, TOP1, WRNIP1, TRIM28, POLR1E, DDX47, BCAS2, FNBP4, EEF1A2, DNM2, TPX2, CLASP2, NELFB, SCAF8, CDC42EP4, NELFA, CHD8, XRCC6, TANC1, ZNF663P, ZNF148, CCT5, OGT, ACTL6A,
SFPQ, RPA2, CDK9, TOP2B, DDX17, API5, QKI, DDX5, SEPTIN2, EIF4A1, RFC1, TOP2A, HSPA1L, RXRB, NACA, DDX50, PLEKHN1, KPNA1, PIAS2, ATXN10, NELFCD, GTSE1, NCOA6, PRPF40A, DSP,
PARP1, WIZ, CCT3, EIF4G1, TCOF1, BLM, HSPB1, RANBP2, NFRKB, CCT6A, ECT2, TRIP11, ZNF845, POLR1B, TUBA4A, LMNA, HNRNPU, CTNND1, RBBP4, SPATA13, RFC4, PUF60, POGZ, TRIP13, ORC3,
RBM28, HLTF, RRM2, QRICH2, KHDRBS1, ETS2, RIF1, RUVBL2, ACADVL, GTF2I, RFX1, RFC3, XPO1, ACTB, RPS6KB2, EPB41L2, RFC5, HSPA8, HSPD1, CPSF7, NPM1, NIPBL, TUBB6, VIM, DNM1L,
NCAPD3, RUVBL1, TFIP11, SMC1A, RTF1, DDX39A, HNRNPL, POLR3A, KIF2C, RAVER1, PCBP2, EIF3M, NUP205, U2AF1, KDM1A, POLR2E, RANGAP1, MSH6, MYBBP1A, WDR5, CCT8, CHTF18, TPR, GTF3C1, IQGAP1,
RPS27A, PRPF19, DCD, SMARCA4, CCAR2, HCFC1, KPNA6, LOC649201, SPTBN1, PLIN3, DIDO1, KIF23, NUMA1, RBM25, TUBA3E, TUBB, POLR1C, HNRNPH2, NDRG1, RBM17, CNN2, BYSL, RBM10, FAM30A, TUBB4B,
POLR1G, PATL1, RXRA, RFC2, DDB1, WAPL, MKI67, CERKL, GCN1, LDB2, CCT2, U2SURP, RPS4X, RBM39, PCBP1, MAD1L1, POLR1A, TAF6, CHD6, RPRD2, NUDC, HSPA5, PTBP1, WEE1, NOP56,
TUBA1B, HNRNPF, EFTUD2, RPA1, NR2F6, UBR5, CNOT1, ELF1, DDX46, RAD50, STARD9, WDR27, HSP90AB1, DMAP1, ARHGAP1, SMC4, MBD3, POLDIP3, KIF22, FLYWCH2, DDX19A, PTBP2, CSE1L, MAGED2, HDAC1,
MOB1A, HNRNPK, RBM15, CCT4, CBX8, GTF3C4, PSME3, CNOT9, HSP90AA1, SCAF4, CLASP1, CCT7, SMARCC2, HELLS, SP1, KIFC1, PBRM1, TANC2, SF3A1, TOX3, MTA2, ZNF470, TARDBP, MATR3, ACTC1,
RACGAP1, SNRNP200, PDCD4, BAG2, CHD4, COMTD1, KLF5, TBL3, ARHGEF2, INTS1, MLH1, ANLN, MAP2K2, EIF4A3, DDIT4, FUBP3, DLC1, NSUN5, SYMPK, NANS, DDX52, PHF8, SEPTIN9, ACAT1, EIF4A2,
EEF1A1, HSPA1B, NTHL1, GATAD2A, NOLC1, U2AF2, HNRNPM, CAND1, CKAP5, LAMA1, DDX49, PHGDH, HEATR1, RPS6KA4, GTF2IRD1, CCNB1
